Retinal Angiomatous Proliferation
Homo sapiens, Harmonizome dataset DisGeNET Gene-Disease Associations

Link: https://www.disgenet.org/browser/0/1/0/C2609315
Set type: disease
Association: gene-disease associations curated from genetic association studies
Measurement: genetic association by data aggregation from genome-wide association and other genetic association studies

Genes (11):
JTB NR1I2 AMD1 SKIC2 ARMS2 VEGFA CFH FGF21 PLXNA2 RBL1 VLDLR
